Transcription factor: ZNF765 (zinc finger protein 765)
Species: Homo sapiens
Database: ChEA3 tissue library, liver
Content: genes co-expressed with the factor in samples of this tissue

Co-expressed genes (300):
ZNF813, ZNF525, ZNF611, TPM3P9, ZNF154, ZNF701, CHFR, ZNF845, CTD-2331H12.8, ZNF137P, FER1L5, RP11-15H20.8, RP11-252A24.2, ATCAY, WTIP, CA5B, ZNF550, CSNK1G1, ZNF969P, ZNF766, TRIM17, PHF24, OBI1, GAN, PARGP1,
ASRGL1, AC156455.2, ZNF28, EDRF1, ZNF415, ZNF518A, NR2E3, CERS6, PARG, TAOK1, FIGNL2, LRRC37BP1, UBE2Q2P2, CROCCP3, TET1, CASP8AP2, SPECC1L-ADORA2A, HLA-L, DCP1A, ZNF718, RP3-449O17.1, CREB1, KHDRBS2, STRIP1, GUSBP2,
TULP4, SMG1P6, ZNF808, KIF27, ZNF891, RCAN3, CCDC150P1, LRP2BP, LRRC37A11P, EIF2AK3, RP11-551L14.4, ZNF649, XKR7, NBPF5P, CSPG4P10, ZNF322, ZNF383, ZNF761, HAPSTR1, BCLAF3, ROCK1, TMEM191C, ZNF267, C2orf92, DNM1P51,
UHRF2P1, CSPG4P11, CD99P1, UBE2Q2P1, SMURF2P1, SENP8, PRIM2, ADIPOQ, ZNF816, METTL6, AC025335.1, SLC71A3P, EIF4ENIF1, RP11-458D21.5, PDZK1P1, ZNF785, AC092835.2, BMS1P4, PDPR, RPL13AP6, ZFP90, RCN1P2, FGF10, NKAPP1, ZNF43,
AC093642.5, TDH, ALG10, CH17-478G19.2, RP11-43F13.1, CTD-2026D20.3, SLC25A51, RP11-848P1.9, RPS10P16, BMS1P2, HMGN2P35, LASP1NB, VPS11, ZNRF2P2, PSPC1, ERVMER34-1, ZNF468, ZNF793, RP11-478C6.2, KRT18P31, CHRNB2, ZNF549, TBC1D26, PDPK1, GFOD3P,
SLC30A5, CFAP92, ENPP7P4, SEPTIN7P6, RP3-465N24.5, AC092798.2, AC027682.1, ZBTB45P1, RRN3P2, IQSEC3, INHCAP, AC004381.8, VMA12, ARMH4, BEND3P3, CTD-2666L21.1, GNRHR, ARID3B, MLEC, SUGT1, DNAAF4, ZNF583, RP11-307N16.6, ZC3H12B, RP11-100G15.12,
EAF1, RP3-454G6.2, BMS1, RP11-58E21.1, RP11-353N4.5, PDXDC1, ULK4P2, ZNF19, RP11-274B21.13, KRT18P7, FAM91A3P, RAB40A, IQCC, RBBP4P2, ZC3H10, RHOBTB2, INSL6, RPL23AP87, LINC00674, RP11-123K3.4, MRPS31P5, RP11-295H24.3, RP13-726E6.2, ZNF431, RP11-206L10.8,
ANKRD7, C5orf67, RP11-553K23.2, LRRC37A15P, PCBP2P1, RPSAP41, FSIP1, SPNS1, SLC25A24P1, CDKL5, RPS4XP16, ANKRD20A5P, PPP1R2, RP11-23J9.7, RP11-330M2.4, RPL23AP34, TMEM200C, CDH8, OAZ3, USP3, RPL23AP53, SUGT1P3, LRTM3, SPIN4, ST3GAL1P1,
TIAM2, RP11-343C2.9, SVOP, ANKRD20A17P, AF011889.5, ZNF702P, RPL23AP51, ERVK3-1, ENPP7P1, MUC22, HNRNPUP1, RPL13P6, VDAC1P8, YTHDF3, GS1-259H13.13, ZNF286B, OR2A14, SUGT1P1, MRPS31P4, VSTM2A, AKAP17BP, RP11-23J9.6, SCAMP1, RP11-382B18.5, RP11-212P7.1,
IQANK1, ZNF605, UBE2L2, AC243587.1, HMGN2P5, TSSK1B, RP5-937E21.8, HSFY2, ZNF705EP, RP11-303G3.6, ZYG11A, RP11-119J18.1, ZNF512, HNRNPA1P62, RCN1, TRPV5, RP11-727A23.1, PCBP2, RP11-611O2.3, ASB15, LRRC63, CEP164P1, PKD1L3, RP11-403I13.4, PDE4DIPP4,
XX-FW81066F1.2, AP000304.12, H3P4, GJA9, CTD-2313N18.7, OR2A1, C3orf80, GPR79P, OR6E1P, ST13P5, ENPP7P7, RP11-342A23.1, RP11-885B4.2, BMS1P21, WASHC2EP, SPINK7, OFD1P6Y, ANTXRLP1, BMS1P7, RP11-74C1.2, FABP7, MAP9, AC213203.1, VIPR2, GUSBP1,
OOSP1, SUGT1P2, BP-2171C21.2, HCG22, LMAN1L, RP5-1099D15.1, MRPL35P3, FAM25A, ATE1OSP, RP11-407P15.1, TEX12, FAM91A1, SYNJ2BP-COX16, ULK4P1, SDHAP1, RP13-210D15.4, RP11-741G21.1, RP11-157L3.6, PSPC1P1, CTD-2285G11.1, CTD-2547E10.6, CCDC179, API5P2, AC005779.2, RP11-84A14.6
